Thin Nails
Homo sapiens, Harmonizome dataset DisGeNET Gene-Phenotype Associations

Link: https://www.disgenet.org/browser/0/1/0/C0423823
Set type: phenotype
Association: gene-phenotype associations curated from genetic association studies
Measurement: genetic association by data aggregation from genome-wide association and other genetic association studies

Genes (10):
EED, EZH2, HRAS, IFT122, LMNA, NSD1, SUZ12, TRPS1, WNT10A, ZMPSTE24
